Organism: Mus musculus
Source: miEAA, GO Annotations indirect mature

microRNAs (14):
- mmu-miR-1192
- mmu-miR-298-5p
- mmu-miR-329-3p
- mmu-miR-344d-3p
- mmu-miR-344e-3p
- mmu-miR-362-3p
- mmu-miR-410-3p
- mmu-miR-466f-3p
- mmu-miR-466i-3p
- mmu-miR-466m-3p
- mmu-miR-466o-3p
- mmu-miR-495-3p
- mmu-miR-543-3p
- mmu-miR-759

microRNA set: regulation of smooth muscle cell-matrix adhesion (GO:2000097)
